oocyte axis specification
Canis lupus familiaris, Gene Ontology annotations

The establishment, maintenance and elaboration of an axis in the oocyte. An example of this is found in Drosophila melanogaster.

Identifier: GO:0007309
Parent terms: is a developmental process involved in reproduction; is a axis specification; part of oocyte construction
Child terms with annotated genes: oocyte anterior/posterior axis specification (6)
Aspect: biological process
Evidence codes: IEA electronic annotation

Genes annotated directly (1):
- WDR77 (WD repeat domain 77): involved in, IEA

Further genes annotated to more specific terms (6):
- TDRD1 (tudor domain containing 1)
- PLD6 (phospholipase D family member 6)
- TDRD6 (tudor domain containing 6)
- TDRD7 (tudor domain containing 7)
- TDRD5 (tudor domain containing 5)
- TDRKH (tudor and KH domain containing)
